Plasmodium reichenowi: curated Gene Ontology annotations
Source: UniProt-GOA
Evidence codes: IPI physical interaction; ISS sequence or structural similarity

protein binding (molecular function, GO:0005515)
- EBP (Erythrocyte binding protein): enables, IPI with UniProtKB:P02724 PMID:24297912

cytoplasm (cellular component, GO:0005737)
- CSP (Circumsporozoite protein): located in, ISS

plasma membrane (cellular component, GO:0005886)
- CSP: located in, ISS
